# MHC class I receptor activity

Organism: Gallus gallus
Source: Gene Ontology annotations
Aspect: molecular function
Evidence codes: IEA electronic annotation

Combining with an MHC class I protein complex to initiate a change in cellular activity. Class I here refers to classical class I molecules.

Genes annotated directly (1):
- MFSD6 (major facilitator superfamily domain containing 6): enables, IEA

Further genes annotated to more specific terms (1):
CTSH

Identifier: GO:0032393
Parent terms: is a transmembrane signaling receptor activity; is a immune receptor activity
Child terms with annotated genes: activating MHC class I receptor activity (1)
